PMC9307778-41467 2022 31919 MOESM8 ESM.xlsx-CRISPRI SCREEN FDR0 1 SE Down-Unnamed 1
Homo sapiens, Enrichr library Rummagene signatures

Study: PMC9307778
Set type: gene sets mined from supplementary tables of open-access papers
Resource: https://rummagene.com/

Labelled down (56):
- ABCC4 (ATP binding cassette subfamily C member 4 (PEL blood group))
- ABHD17C (abhydrolase domain containing 17C, depalmitoylase)
- ACSS3 (acyl-CoA synthetase short chain family member 3)
- ADAMTS15 (ADAM metallopeptidase with thrombospondin type 1 motif 15)
- ADM2 (adrenomedullin 2)
- AGPAT4 (1-acylglycerol-3-phosphate O-acyltransferase 4)
- ALDH1L2 (aldehyde dehydrogenase 1 family member L2)
- ALKBH1 (alkB homolog 1, histone H2A dioxygenase)
- AMOT (angiomotin)
- ANGPTL2 (angiopoietin like 2)
- ANKRD1 (ankyrin repeat domain 1)
- ANXA6 (annexin A6)
- AREG (amphiregulin)
- ARID5B (AT-rich interaction domain 5B)
- BBC3 (BCL2 binding component 3)
- BCAS3 (BCAS3 microtubule associated cell migration factor)
- BCL11A (BCL11 transcription factor A)
- BCORL1 (BCL6 corepressor like 1)
- BMAL1 (basic helix-loop-helix ARNT like 1)
- CA8 (carbonic anhydrase 8 (inactive))
- CALCA (calcitonin related polypeptide alpha)
- CCDC149 (coiled-coil domain containing 149)
- CCR1 (C-C motif chemokine receptor 1)
- CEMIP2 (cell migration inducing hyaluronidase 2)
- COL1A1 (collagen type I alpha 1 chain)
- CPA4 (carboxypeptidase A4)
- CXCL1 (C-X-C motif chemokine ligand 1)
- CXCL2 (C-X-C motif chemokine ligand 2)
- CXCL3 (C-X-C motif chemokine ligand 3)
- CYP1B1 (cytochrome P450 family 1 subfamily B member 1)
- ELL2 (elongation factor for RNA polymerase II 2)
- EPHA4 (EPH receptor A4)
- ERFE (erythroferrone)
- FAM133A (family with sequence similarity 133 member A)
- FAM133B (family with sequence similarity 133 member B)
- FERMT1 (FERM domain containing kindlin 1)
- FGF13 (fibroblast growth factor 13)
- FOS (Fos proto-oncogene, AP-1 transcription factor subunit)
- FOXL2 (forkhead box L2)
- GALC (galactosylceramidase)
- GLCCI1 (glucocorticoid induced 1)
- GTF2I (general transcription factor IIi)
- IDO1 (indoleamine 2,3-dioxygenase 1)
- KANK1 (KN motif and ankyrin repeat domains 1)
- KIAA1958 (KIAA1958)
- KLHL22 (kelch like family member 22)
- LONRF2 (LON peptidase N-terminal domain and ring finger 2)
- MET (MET proto-oncogene, receptor tyrosine kinase)
- MTFR1 (mitochondrial fission regulator 1)
- NFIL3 (nuclear factor, interleukin 3 regulated)
- P3H3 (prolyl 3-hydroxylase 3)
- PHF21A (PHD finger protein 21A)
- PTN (pleiotrophin)
- RNF180 (ring finger protein 180)
- SLC27A4 (solute carrier family 27 member 4)
- STK36 (serine/threonine kinase 36)
